Organism: Homo sapiens
Source: Enrichr library Jensen COMPARTMENTS
Set type: proteins located in a subcellular compartment
Resource: http://compartments.jensenlab.org/

Genes (126):
ABRAXAS2 ALMS1 ANKRD53 ASPM AUNIP AURKA AURKB AURKC BIRC6 BRCC3 CALM1 CALM2 CALM3 CCNB1 CDC14A CDC20 CDC25B CDC6 CDK5RAP2 CENPF CEP104 CEP128 CEP19 CEP44 CEP63
CEP85 CEP89 CEP95 CETN1 CKAP2 CKAP2L CKAP5 CSPP1 CTDP1 CTNNB1 CUL3 DCTN1 DDX11 DLGAP5 DNAAF1 DSN1 DYNC1I1 DYNC1LI1 EML1 FAM110A FAM110C FBF1 FRY GOLGA2 GPSM2
HAUS1 HAUS8 IKBKG IRAG2 KASH5 KATNA1 KATNB1 KIF11 KIF20B KIF2A KLHL21 KLHL22 KNSTRN KNTC1 LATS1 LATS2 MAD1L1 MAD2L1 MAP10 MAPK14 MTCL1 NDE1 NEDD1 NEDD9 NEK2
NEK6 NEK7 NIN NPM1 NUDCD2 NUMA1 NUP62 ODF2 OR2A4 PKP4 PLEKHG6 PLK1 POC1A POC1B PPP2CA PPP2CB PRC1 PSRC1 RAB11A RANGAP1 RASSF1 RGS14 RMDN1 RMDN2 RMDN3
SACK1D SBDS SGO1 SMC3 SPAG5 SPDL1 TACC3 TBCCD1 TNKS TOPBP1 TOPORS TPX2 TTC28 TUBG1 TUBGCP2 TUBGCP3 TUBGCP4 TUBGCP5 TUBGCP6 UMOD UNC119 VPS4A VPS4B WDR62 WDR73
ZW10

Gene list: Spindle pole
